Organism: Homo sapiens
Source: Enrichr library GeDiPNet 2023
Set type: genes associated with a disease
Resource: http://gedipnet.bicnirrh.res.in/

Genes (16):
DLST, EGLN1, FH, KIF1B, MAX, MDH2, PRKAR1A, RET, SDHA, SDHAF2, SDHB, SDHC, SDHD, SLC25A11, TMEM127, VHL

Set: Adrenal Gland Pheochromocytoma
